Rummagene kinases
Organism: Homo sapiens
Source: Enrichr
Each entry lists gene sets mined from supplementary tables of open-access papers.

## PMC7935959-41467 2021 21671 MOESM7 ESM.xlsx-Sheet1-DDR DDR1
Genes: MTRFR, NOPCHAP1, UQCC4

